Organism: Homo sapiens
Source: Harmonizome dataset Klijn et al., Nat. Biotechnol., 2015 Cell Line Gene Expression Profiles
Set type: cell line
Association: gene-cell line associations by differential expression of gene across cell lines
Measurement: gene expression by RNA-seq

High expression (749):
SNX31, ZNF888, BCAT2, ZNF320, ZNF816, WHAMM, FER1L4, RHOBTB2, TSPAN6, FBLN1, ZNF600, ZNF816-ZNF321P, CTSH, RALGAPA2, DTX4, SHISA5, ZNF321P, PLIN4, CDH26, PTGER4, LOC284837, ATP8B1, MAGIX, S1PR5, JMJD7,
PIK3C2B, AAK1, AP1G2, TNFAIP2, ZNF223, BPGM, ZNF160, ZNF702P, WASL, MAST4, JMJD7-PLA2G4B, HOOK2, PHOSPHO2, EDARADD, TBC1D2B, PPFIBP2, NPB, ZNF219, ZNF813, SHROOM1, UPK2, ADIRF, ACER2, ZNF211, ADIRF-AS1,
TRAK1, TACC3, ACOX1, PLA2G4B, ZNF468, ZNF551, DUOX1, BLCAP, GRHL3, NYNRIN, PPP1R37, ZNF812P, THEM6, S100A2, GPD1L, GLTP, TRAFD1, ZNF761, ZNF440, SRC, EXPH5, SEPTIN8, LOC100505549, PNKP, MAOA,
PDE8A, ARHGAP35, FDFT1, MAP4K3, AKAP7, LPCAT3, STAP2, RDH13, FGD3, PARD6G, CROT, SYTL4, FAM174B, ZNF587, ZNF561, FGFR3, RADX, ZNF846, RBM15B, ZNF488, SRGAP3, ZNF701, ACOT11, BTBD7, ETFA,
ZNF525, PLEKHA7, IPO5P1, ARHGAP23, RHOU, PBX4, LPAR2, FYCO1, SSH3, ERMP1, GCN1, ITPRIPL2, ZNF784, PLEKHG6, RAB15, TNFRSF21, CDIN1, HOMEZ, UNC45A, ABCC5, ZNF544, CAPN1, PLXNA1, ZNF480, NNAT,
SNRPA1, ZNF134, ACIN1, ZNF552, AKAP19, ALDH16A1, WDR77, ZFYVE9, ARHGAP27, TMBIM1, PGCKA1, NFKBIA, ZNF836, ZNF765, TBX6, SEMA3F, TPM3P9, ZNF28, OVGP1, TMT1A, EPAS1, ZNF611, CHAD, CYFIP1, MAP3K5,
IQGAP1, SOWAHC, FLOT2, TRPM4, FRY, LCOR, MYCL, NECTIN1, ZNF226, PHLDB3, EXOC6B, FAM151A, DUSP16, SPOCD1, TGFBR3, ZNF776, POGK, PLCE1, NHSL3, ZNF264, DHRS2, ACSF2, CSTB, TNK2-AS1, SFMBT1,
GORASP1, MMRN2, HSD17B4, SNX1, AGAP11, MBOAT7, ZNF845, CSNK1G1, VPS18, EVPL, CDAN1, KRT7, AP1B1, PHLDA3, AHR, ZNF530, PPP1R3B, RHBDL2, ZFYVE21, BHLHE41, SOX13, PLPP1, SLC2A8, ZNF319, ZNF562,
MCCC1, DENND4C, ANKDD1A, DDR1, FANCI, DNAJA4, SIRAL2, PPP1R12C, ZNF341, CYB5A, HES1, IDH1, ARL15, GRHL1, SYPL1, IKZF2, SDC1, SRSF9, PWWP2B, ARF6, GATA3, HIP1R, PLIN5, FAM162A, CNOT3,
SGPL1, GIPC1, TJP2, ODF2L, SRPK1, CCNJL, TICRR, BICRA, PEX13, C2CD2, ZNF749, USP31, PTPN13, ZBTB45, EFCAB14, ZNF417, CYP51A1-AS1, IRAK2, ENTPD3, COP1, MIR4442, TMEM45B, PRR12, PIK3R3, PPARGC1B,
PKN2, ATOH8, ANKS1A, FAAH, ACAA1, ARPC2, PPP2R5E, NPC2, LIG1, HIBCH, ZNF808, FAABTP, SRP14, EIF4G2, SLC16A5, EGLN3, ZDHHC3, GRAMD2B, ADCY6, CMYA5, BTG2, CNDP2, APEH, PTPN23, ZNF175,
RTKN2, ITGAV, VPS13C, TIAM1, NUDT14, CD2AP, LMO4, TSPAN1, INPP1, UNC119B, NAGK, PARPBP, ZNF121, TRPM7, FAM219B, GNPDA1, LINC01176, NFRKB, ZNF221, SLC22A23, PCYT2, C3orf62, ASCC2, STK11, SETD1B,
HELLS, CYP3A7, LOC100506499, REL, ST3GAL1, MECOM, KIF28P, GJD3, PRICKLE3, ZNF234, NTN4, GCOM1, SELENOO, ZNG1A, MIR4701, ZNF304, CAT, PPP1R13L, RXRA, ZNF587B, ANKRD65, ZNF112, U2AF2, EIF5, TEAD3,
TESK2, ZNF180, ENTPD5, HMGCR, DGKH, ZNF385A, MICAL2, EPN3, TSPAN12, EPB41L4A, SCPEP1, TNK2, ZNF681, MVK, FCRLB, ZNF398, CALM3, TOP2B, ZNF774, SORL1, KCNH4, SERINC2, LOC401068, RNF10, DBI,
SH3BP1, CDKL5, ING5, TFCP2L1, MIR4709, ZNF780B, AKT2, PPP2R1A, DENND2D, RGL3, ZNF436, GALNT1, WASH3P, C1QTNF6, TOB2, SIX4, SAE1, GAPDH, LDHB, OPA3, CLN8, ZNF576, INPP4A, SNORD89, GATM,
EP400, ITPKC, CDH23, ZFP14, ZNF433, C19orf48P, ZNHIT6, INKA1, SIDT1, KATNBL1, FSIP1, LOC100653137, NDUFA10, EMP2, MTMR2, ADD1, RELCH, SUDS3, PSMA3-AS1, GALM, GBP2, ERI1, PPP1R12B, ZNF823, SCAF1,
LYPD3, LIMCH1, FAM110A, SNRPGP15, ZNF83, CNOT12, CYTH2, PIK3IP1, TMEM63A, BRF1, ZNF137P, EFCAB14-AS1, RPSA2, CCDC97, SLC25A16, CD9, RHBDL3, PLXNB1, ESRP2, CEACAM1, MERTK, TMEM97, IVD, RCN1, PPM1H,
SLC16A8, KNL1, PRKCH, WHAMMP3, ZNF638-IT1, PNKD, GRIP1, EOGT, CYSTM1, ZNF574, TMPO-AS1, AREL1, RAB11A, LRRC1, EEA1, MYO1H, IRF3, ABCD3, ELF3, AGPAT3, AXDND1, SIX1, RPS19, SRSF4, VASP,
HNRNPUL1, PLXNB2, HERC2P2, HNRNPLL, SYMPK, MADD, TMC4, CA12, FAR1, TOGARAM1, STRN4, LOC100133039, SEC11A, ZNF547, HERC2P9, SLC29A3, ARHGAP5, ZNF260, MOB3C, WHAMMP1, PTPRU, KLHL25, ACSL5, EHD4, ZNF45,
SLC8B1, TMEM51, PLB1, GSK3A, ZNF526, ZNF329, POU5F1, CCNT2, NMD3, MFAP3L, CHFR, FIZ1, ARHGEF18, AGAP3, KLHL3, RASL11A, ZNF155, ARFGEF1, SCYL2, ETV3, RAI1, ZNF207, MVB12B, PRICKLE2, S100A5,
HADH, ZFYVE26, PSME1, PIP4P1, ENGASE, FBXO27, CLDN1, LRRC37A4P, SWAP70, MICALL1, GAREM1, ACKR2, CRYBG1, SLC35C1, ITSN2, TMEM87A, PABPC4, TMA7, GMIP, SARS2, PLCXD2, RPGRIP1, ZNF91, TMEM184A, RGS12,
XRCC1, PROM2, RPS11, PTPRF, PHLPP1, TEN1-CDK3, ARHGAP1, RARG, TWSG1, POLG, PRRG2, TTC39B, RBM5, CORO2A, MINDY2, MYH14, LTBR, SHROOM2, HAS3, SPG11, RAPH1, ASAH1, PGAP1, HNRNPF, SCAMP4,
STON1-GTF2A1L, WDR73, WSB2, DIPK2A, SLC67A2, KLF3, GOLGA2P5, TM2D3, MYD88, DAPK2, SC5D, HSD17B14, FCGBP, SPPL3, VPS29, KANK1, RHOV, LOC100131373, VHL, SNX13, CEP350, ADM5, MED16, ERG28, SEMA4A,
SLC23A3, RAPGEFL1, NADSYN1, LOC100129484, NR2F2, SYDE2, ZNF426, STON1, ALAS1, ADAM10, SPINT1, MIR4639, ZNF283, CAB39L, PACS2, BLOC1S3, ZNF708, PLEKHG3, MUC20, PGM2, SCCPDH, CAMK2G, ACADS, MIR4271, ABHD5,
ZBTB1, RFX7, TEN1, APOL1, ARHGDIB, CP, NEDD4L, TSLIG3C, DHRS13, SNRNP70, ZNF573, ZNF432, RPL28, TCAIM, ZNF8, CTDSP2, VIPR1, TAF9B, PRKD2, ZNF443, RASSF2, CYP51A1, LACTB, MAPK6, C1RL,
NIPAL1, FEM1B, GTF2I, ZNF780A, FASN, MGST1, GPX2, ZNF324, VGLL4, TMEM40, TMBIM6, INSR, ZNF592, ZNF543, SEMA3C, VRK3, COMT, CNOT11, CHAF1A, NTAN1, LOC100507033, LIMD1, CCNG2, JOSD2, UNG,
A4GALT, COX6A1, COL9A2, CMTM6, PRKCD, WEE1, KIF13A, NEK4, ARMC7, SNORD97, ITGAM, MZF1, ZNF419, TRIM26, CLU, MIR4695, MYLIP, APOL6, FAT2, CHD3, ZC3H4, ZNF680, ST3GAL5, KDM4A, IP6K2,
YLPM1, ERBB2, ACSL1, PPM1N, PNN, CHRNA10, LLGL2, PDCD7, UBA7, SYT2, SGSM2, MKRN2OS, PABPC1, ETV3L, STON2, STX6, SEMA3F-AS1, PIM1, TMPO, HERC2, TP53TG1, LDAF1, RNF149, USP8, BCL2L12,
SPIDR, GNRH2, CXADR, IP6K1, PRMT1, MST1R, ARFGEF3, NAT1, SP6, DGKA, RFX2, LARS2, ZGLP1, DHX34, VSIG10, INAVA, STOX1, XRCC3, PHTF2, ZFP36L2, ZNF613, ECHDC2, CAND1, PMS2P9, RTF1,
HERC1, ZYG11B, TAF15, FAM13A, FOSL2, DTX2P1-UPK3BP1-PMS2P11, ETV6, NEDD4, CHP1, MIR4728, ZNF610, MTCL1, CDC42SE1, ZNF616, EHF, SEMA4B, UST, RBM23, PTPRM, ZNF658, TMEM150C, NUDT4B, ZDHHC20, NPAS2

Low expression (673):
PDCL, LOC730098, H2BC15, MIR4741, CIMIP2B, POU6F1, SNAI1, RTN4RL2, IFT122, POLE4, MIR3911, LINC00339, PRR34, GRAMD1A, TGFBR1, DNAH6, MAD2L2, PSMD13, OAT, PIP5KL1, SCARNA17, KCNAB2, KIAA2013, RTKN, C1QTNF9B,
BATF3, GNB1, RC3H2, PNMA1, GOLIM4, STX1B, UNKL, SIK3, CCDC43, LOC100506257, MEIOC, APLN, MAPRE2, PMS2P5, CERK, BCORL1, RASGRF2, NME4, CTH, PRR34-AS1, ZCWPW2, EMC1, SCN1B, BDNF, CD37,
AGTRAP, DCP1B, PSMB1, TRPS1, CD320, FAM216A, IFT38, SUGCT, SYF2, PSMB7, PIP4K2A, POMT1, STXBP1, LOC643387, CDKN1C, HSPA13, UBE2F, PRELID3A, SSU72, KAT6B, LOC100129034, MXI1, H2BC18, BRSK1, MEX3C,
KCTD5, PDCD2, EIF4G3, SLC7A5, ANAPC13, LRFN4, SETD6, EPRS1, UBE2F-SCLY, STAM, AQP1, DYNLRB1, RGS11, COQ10A, ZBTB20, SLC26A4, ARL13B, NLRC3, THRA, SDE2, PCDHB10, TBP, DPM2, SLC3A2, TXNRD1,
PIK3CD, PTPN7, EHBP1, ZNF174, CDK11A, B3GNT7, TENT5B, GAL3ST3, SLC41A2, UBQLN1, UAP1, ARHGAP24, KIF17, SLC16A1-AS1, NOL7, MLST8, PAM16, SSR4P1, PIPOX, NME7, LTBP4, TMEM50A, SEC61A2, SELENOM, CREB3L1,
USP25, DPY19L2P2, KIFAP3, TBC1D24, TRIM36, TMSB10, PIERCE2, CCDC71L, ST6GALNAC4, FLYWCH2, ST6GALNAC6, SLC2A4, LOC145783, PDE6G, CCR10, NPR3, SIRT3, GEM, SRM, TBL3, KCNC4, ZEB1-AS1, SCNM1, ZNF213, SLC38A5,
DIXDC1, TNFAIP8L2-SCNM1, CRLF1, MEF2D, DNM1, BBS12, DLX2, WDR24, SDHB, TRAF7, NUDC, ITGB2, TNFSF4, SLC16A1, LINC00910, MAPK11, SSC4D, CASKIN1, LINC01547, PECR, ADA, PRPF18, SELPLG, PCDHB9, PDXP,
LOC646999, NPHP4, POLR3GL, SAMD11, CDC25B, ASPRV1, LOC148413, SDF4, BIN1, DARS1, PDCD10, GLB1L, BET1L, DSTNP2, ME2, CDC123, BOLA2B, NSMF, SIRT4, MT-TT, BSCL2, ATOSB, ZSCAN16-AS1, LOC100132215, TEAD2,
KATNAL1, MRPL28, MINAR1, BCL2L15, NOC2L, ANKRD13C-DT, CCPG1, H2BC12, DNAAF4-CCPG1, LOC100129033, LOC100506354, FBXO42, CUTC, GTF3A, MAN1B1-DT, ACAA2, MT1X, POLR3A, MICOS10, FSD1L, PER1, EPCIP-AS1, C9orf78, ARHGAP17, SPON2,
SPACA9, GRAMD1B, MT-TM, GLG1, NKAP, KLF9, B9D1, TMEM131L, EME1, UTRN, RNASEH1-DT, LCMT1, SGTB, CEP20, MMGT1, DNM3, UBIAD1, BRD3OS, ABCC2, NUAK2, EIF2B3, PRDX4, RNF20, RAG2, APBB1,
ABCD1, ST7-OT4, CALM2, MBTPS2, PDE4B, IFT54, TRIM47, CMSS1, ECE1, FBXO30, STARD4-AS1, ANKRD34A, SACS, RER1, GTF2F2, CFAP43, KIF21B, ZCCHC7, KLHDC9, SMAD5-AS1, GFER, PARK7, UQCC4, IFT80, SHOX2,
MED27, MPP3, MASTL, TRABD2A, HCFC1R1, TMEM222, BFSP2, SKA1, LOC390937, ENO1, MYO15A, SZRD1, CEP85, EXOSC10, SNRNP27, MAPRE1, FTCDNL1, CLSTN1, DNAJC6, WASF2, SLC4A8, LINC00467, CARNS1, DDN, CDK6,
ST3GAL3, PARVB, NRSN2, ANXA6, NUMBL, BOLA3-DT, CEP19, ITFG1, SIPA1, MRPL20, NUDT5, DNAI7, B3GAT3, CES3, TUBB4A, TUT1, DHDDS, KIRREL2, FKTN, ABCA17P, CPNE5, RSRC1, LRIG1, LRRC23, AP4B1,
ZNF213-AS1, PLEKHM3, ST6GAL1, TLR1, PLD6, B3GNT1, SUMF2, PROS1, HDDC2, GPR156, RPL13P5, IFI30, ADAMTS6, MTAP, APOLD1, RFK, FBXO43, PTGS1, MSRB2, JMJD8, CCDC74A, TOM1, STUB1, CDNF, TSPAN4,
LOC100506674, AOX2P, MFAP2, ADCY7, RBKS, SOX12, TNFRSF10C, CHST11, NOAZFP, SYNGR3, EFNA3, RRM2, SWI5, RIOK2, CAMK2B, HERC3, ZHX3, MRTO4, OPRL1, MRPL18, DISC1, GPATCH8, CHID1, CHD5, TRAP1,
ZBTB17, FBXL16, XPO6, KBTBD2, MN1, PVT1, ARHGAP21, CCDC112, STARD4, FAM161A, DCST2, BBIP1, WDTC1, GJC2, CISD1, BDNF-AS, KCNQ4, LOC93622, TMEM52, RNPS1, LIMS2, RHPN1-AS1, PMPCA, MRPL2, YME1L1,
ERFE, FBXO8, ABCB6, LOC100507554, CRAT, MT-TP, DYNLT4, LOC100507291, VASN, STX2, EMP3, IFRD1, XXYLT1, CALU, ALG3, ZNF200, CYP1A1, DNAJB5, LRRC74BNL, GET1, ADAMTSL5, OGFRL1, PLOD1, OSBPL6, IFI6,
MINDY3, LZIC, PIP5K1A, LRP12, LOC100128077, LOC100506746, LRRC47, MAST3, CEP170, MAP1LC3B, FAM86DP, HPCAL1, HAX1, PADI2, RP9, NUDT6, AMDHD1, CNN1, CENPS, DHX57, ERCC4, PIGP, DENND1A, TCP10L, SLC12A5,
LINC-PINT, STMN1, SMARCD3, IFTAP, AK1, CENPS-CORT, QSOX2, LCA5L, ACOT7, RABEPK, INTS11, MORF4L2-AS1, CSF1R, PCOTH, WNT2B, RASA3, AK8, BTBD19, OPN1SW, CFAP70, GPR146, RHEBL1, TENT4B, DNAJC1, FLYWCH1,
SLIT2, ALDH1L2, MXRA7, KREMEN2, MIR1204, CCDC28B, TRIM9, FGF2, ANKRD53, AOX1, PIM2, ASIC1, AASDHPPT, PAFAH2, LIX1L, USPL1, TBXAS1, MEIS3, ELOA-AS1, HSD3B7, RP9P, FAM131A, SLC3A1, ANXA5, ECM1,
MTPAP, RAB18, CFAP53, MBD1, EBLN3P, POLR1F, WAC-AS1, CCDC7, FTO, IFITM2, MLLT10, CD99L2, HMGN2P46, HP1BP3, SPEG, PFKFB3, CEP104, LRSAM1, AHNAK2, ILKAP, DHFR2, FAM114A2, LGALS1, TAF4B, CBY3,
HKDC1, LOC100507487, ARMCX6, EXOSC9, NRBF2, NSUN3, SMAD4, TIMP2, CNPY4, MOK, SLC25A30, UBE4B, TPSG1, MIR3198-2, AIMP2, SLC25A22, FBXL9P, H2BC17, GNAL, MRPL39, AP4B1-AS1, KLHL21, YWHAG, IFITM1, P3H4,
UFM1, ALDH2, DEGS1, TM4SF19, CDK11B, GPER1, PGD, PHF19, ZNF598, MSN, LCORL, CPNE7, MAP1LC3A, SLC25A32, ATP8B3, NUCB2, PSPH, PIGK, XPNPEP1, TBC1D23, LOC100507156, ENKD1, ABL2, DZIP3, TNFSF9,
ATOX1, MYBL2, COMMD2, CNTNAP1, HSD17B8, ATP6V0A1, ENO1-AS1, TMEM167A, NRSN2-AS1, POLR3K, PIGV, NR1D1, IL15, SLC4A1AP, ZNF438, PDPK1, SIGMAR1, LOC401010, KATNB1, TERF2IP, DBNDD2, RASD2, NEK3, LUZP6, MTPN,
ANP32E, THNSL1, GNRHR, RPSAP9, ZC3HC1, PHF20, SLU7, SLC9A5, RPGRIP1L, MMP24, PNPLA2, CAPS2, PLCB2, LINC00963, FKBP10, AMPD2, MYADM, NAA80, ZSCAN32, NTMT1, RNF208, FAM229B, SIL1, LDHC, SCLY,
PGRMC2, PDE4C, TGFBR3L, POLR3E, NEURL1, DEAF1, PEX10, MAP4K4, TBC1D13, TMX4, AANAT, EEF2KMT, AMER1, HIPK2, HLA-DOB, ESD, TMEM169, MAFG-AS1, APC2, MSANTD3-TMEFF1, TMEM208, AHDC1, PAQR4, PLOD3, MT2A,
MAPKAP1, SPOP, RND2, PEMT, KAT14, MEX3B, CD22, TTF1, AGAP2-AS1, LYRM1, PLAC8L1, TSR3, MAPDA, BPNT2, PREPL, DDOST, ELAPOR1, TERF2, NR3C1, PLEKHG4B, FBXO17, SLC2A1-DT, MPG

Gene set: RT4
Human urinary bladder transitional cell carcinoma; established from a recurrent well-differentiated transitional papillary tumor of the urinary bladder (clinical stage T2, histological grade G1, treated with gold grains 2 years earlier and diathermy after recurrence 10 months later) of a 63-year-old man in 1968. (BRENDA Tissue and Enzyme Source Ontology, BTO_0002870)
